Gene set: Coronary Disease
Species: Homo sapiens
Database: Harmonizome dataset dbGAP Gene-Trait Associations
Description: Thickening and loss of elasticity of the CORONARY ARTERIES, leading to progressive arterial insufficiency (CORONARY DISEASE).. Pathological processes of CORONARY ARTERIES that may derive from a congenital abnormality, atherosclerotic, or non-atherosclerotic cause.|Narrowing of the coronary arteries due to fatty deposits inside the arterial walls.|An imbalance between myocardial functional requirements and the capacity of the CORONARY VESSELS to supply sufficient blood flow. It is a form of MYOCARDIAL ISCHEMIA (insufficient blood supply to the heart muscle) caused by a decreased capacity of the coronary vessels. (Experimental Factor Ontology, EFO_0000378)
Set type: trait
Association: gene-trait associations curated from genetic association studies
Measurement: genetic association by data aggregation from genome-wide association and other genetic association studies

Genes (82):
CELSR2, E2F4, EXOC3L1, PSRC1, SMARCA4, MTHFD1L, SLC12A9, KLHL29, SMAD3, SORCS3, ABCA1, RNF130, NLRC5, DNM2, GCOM1, TCF7L2, MIA3, PAPSS1, FMN2, PDGFD, LITAF, SEZ6L, LAMC2, CNNM2, TNIK,
DOCK6, OPRM1, ZFHX3, CDH13, DTNB, CSMD1, LPAR3, EDC4, PLEKHO2, IGSF5, CASC15, STAB2, LGI2, TPRG1, PDE4A, RASSF3, CLMN, ACTN1, KAZN, RBBP4, NRXN3, BACH2, ASB2, SIK2, RALYL,
CTR9, PHACTR1, TFEB, KIF26B, MCTP2, EBF2, CLASP1, ATP8B4, PTPRE, SAMM50, TMEM169, SGCG, BCL2L11, PDE10A, XRCC5, DENND1A, ATP8B1, PARVB, PTPRD, RBFOX1, CAMTA1, OR51A7, ZBP1, PCNX2, FTO,
WWOX, ELF2P2, RPA1, ZNF580, ZNF581, CWC27, AUTS2
